Organism: Homo sapiens
Source: TransmiR v3, ChIP-seq

Level 1: binding at a predicted promoter (15):
hsa-mir-6081, hsa-mir-10401, hsa-mir-27b, hsa-mir-6724-1, hsa-mir-564, hsa-mir-24-1, hsa-mir-671, hsa-mir-23b, hsa-mir-5087, hsa-mir-190a, hsa-mir-3648-1, hsa-mir-4784, hsa-mir-6724-3, hsa-mir-339, hsa-mir-1282

Level 2: binding at a promoter supported by high-throughput data (33):
- hsa-mir-1236
- hsa-mir-1322
- hsa-mir-2278
- hsa-mir-3140
- hsa-mir-3146
- hsa-mir-3192
- hsa-mir-3662
- hsa-mir-3677
- hsa-mir-4453
- hsa-mir-4461
- hsa-mir-4485
- hsa-mir-4512
- hsa-mir-4657
- hsa-mir-4720
- hsa-mir-4721
- hsa-mir-4727
- hsa-mir-4730
- hsa-mir-4782
- hsa-mir-4786
- hsa-mir-544b
- hsa-mir-588
- hsa-mir-589
- hsa-mir-6070
- hsa-mir-6514
- hsa-mir-6831
- hsa-mir-6850
- hsa-mir-6855
- hsa-mir-7109
- hsa-mir-761
- hsa-mir-7851
- hsa-mir-7974
- hsa-mir-940
- hsa-mir-943

Transcription factor: XRCC4 (X-ray repair cross complementing 4)
